Gene list: PMC4062953 F2
Species: Homo sapiens
Database: Enrichr library PFOCR Pathways 2023
Study: PMC4062953
Set type: genes read from a pathway figure of a published paper
Resource: https://pfocr.wikipathways.org/

Genes (27):
UGT2B1 AKR1C1 AKR1C3 AKR1C21 SULT2B1 UGT2B17 SRD5A1 CYP7B1 HSD3B6 CYP19A1 CYP17A1 HSD3B1 RDH5 UGT2B15 HSD3B2 UGT2B7 UGT2B35 HSD17B6 HSD17B3 AKR1C2 HSD3B3 STS CYP11A1 HSD17B2 UGT2B36
AKR1C18 HSD17B10
